Gene list: MINK
Species: Homo sapiens
Database: Harmonizome dataset Kinase Library Serine Threonine Kinome Atlas
Description: misshapen-like kinase 1. This gene encodes a serine/threonine kinase belonging to the germinal center kinase (GCK) family. The protein is structurally similar to the kinases that are related to NIK and may belong to a distinct subfamily of NIK-related kinases within the GCK family. Studies of the mouse homolog indicate an up-regulation of expression in the course of postnatal mouse cerebral development and activation of the cJun N-terminal kinase (JNK) and the p38 pathways. Alternative splicing occurs at this locus and four transcript variants encoding distinct isoforms have been identified. [provided by RefSeq, Jul 2008] (NCBI Entrez Gene Database, 50488)
Set type: kinase
Association: substrate-kinase associations from high-thorughput phosphoproteomics data
Measurement: protein phosphorylation by PSPA

Genes (100):
- LRCH1 (leucine rich repeats and calponin homology domain containing 1)
- BCAR3 (BCAR3 adaptor protein, NSP family member)
- KHDRBS1 (KH RNA binding domain containing, signal transduction associated 1)
- SHC1 (SHC adaptor protein 1)
- ERBB4 (erb-b2 receptor tyrosine kinase 4)
- MICAL1 (microtubule associated monooxygenase, calponin and LIM domain containing 1)
- RDX (radixin)
- FCGR2A (Fc gamma receptor IIa)
- MSX2 (msh homeobox 2)
- SYK (spleen associated tyrosine kinase)
- ILK (integrin linked kinase)
- ARAP3 (ArfGAP with RhoGAP domain, ankyrin repeat and PH domain 3)
- FMNL2 (formin like 2)
- EGFR (epidermal growth factor receptor)
- LRCH2 (leucine rich repeats and calponin homology domain containing 2)
- UTP15 (UTP15 small subunit processome component)
- MTSS2 (MTSS I-BAR domain containing 2)
- PKP1 (plakophilin 1)
- KIAA1671 (KIAA1671)
- EPS8L2 (EPS8 signaling adaptor L2)
- CYTIP (cytohesin 1 interacting protein)
- CCDC88A (coiled-coil and HOOK domain protein 88A)
- LRRC8D (leucine rich repeat containing 8 VRAC subunit D)
- SACK1B (scaffolding CK1 anchoring protein B)
- PLEKHA5 (pleckstrin homology domain containing A5)
- PLEKHA7 (pleckstrin homology domain containing A7)
- FRMD4B (FERM domain containing 4B)
- AATF (apoptosis antagonizing transcription factor)
- MYH2 (myosin heavy chain 2)
- MYH1 (myosin heavy chain 1)
- DIP2A (DIP2 acetate--CoA ligase A)
- DIP2B (DIP2 acetate--CoA ligase B (putative))
- DIP2C (DIP2 acetate--CoA ligase C (putative))
- PARVB (parvin beta)
- PARVA (parvin alpha)
- PI4KA (phosphatidylinositol 4-kinase alpha)
- AMOT (angiomotin)
- ZNF687 (zinc finger protein 687)
- PACSIN2 (protein kinase C and casein kinase substrate in neurons 2)
- MYH13 (myosin heavy chain 13)
- NHSL1 (NHS like 1)
- STK26 (serine/threonine kinase 26)
- MTSS1 (MTSS I-BAR domain containing 1)
- SOCS6 (suppressor of cytokine signaling 6)
- CASKIN2 (CASK interacting protein 2)
- ARHGAP17 (Rho GTPase activating protein 17)
- ARHGAP18 (Rho GTPase activating protein 18)
- DDX17 (DEAD-box helicase 17)
- MSH6 (mutS homolog 6)
- GIPC1 (GIPC PDZ domain containing family member 1)
- GSDME (gasdermin E)
- USP15 (ubiquitin specific peptidase 15)
- ITGB4 (integrin subunit beta 4)
- RICTOR (RPTOR independent companion of MTOR complex 2)
- INF2 (inverted formin 2)
- PHLPP1 (PH domain and leucine rich repeat protein phosphatase 1)
- AFAP1L1 (actin filament associated protein 1 like 1)
- BAIAP2L1 (BAR/IMD domain containing adaptor protein 2 like 1)
- RPL4 (ribosomal protein L4)
- EVA1B (eva-1 homolog B)
- STK10 (serine/threonine kinase 10)
- FRYL (FRY like transcription coactivator)
- SCN1A (sodium voltage-gated channel alpha subunit 1)
- ENTR1 (endosome associated trafficking regulator 1)
- ADAM10 (ADAM metallopeptidase domain 10)
- PPP1R13L (protein phosphatase 1 regulatory subunit 13 like)
- ABI2 (abl interactor 2)
- ABI1 (abl interactor 1)
- ADCY2 (adenylate cyclase 2)
- RASA1 (RAS p21 protein activator 1)
- EZR (ezrin)
- SLK (STE20 like kinase)
- AGPS (alkylglycerone phosphate synthase)
- CYTH2 (cytohesin 2)
- TAMALIN (trafficking regulator and scaffold protein tamalin)
- NHERF1 (NHERF family PDZ scaffold protein 1)
- FTSJ1 (FtsJ RNA 2'-O-methyltransferase 1)
- RAPH1 (Ras association (RalGDS/AF-6) and pleckstrin homology domains 1)
- MYO10 (myosin X)
- WWC3 (WWC family member 3)
- EPS8 (EGFR pathway substrate 8, signaling adaptor)
- TRPV6 (transient receptor potential cation channel subfamily V member 6)
- ALYREF (Aly/REF export factor)
- CCDC85C (coiled-coil domain containing 85C)
- MSN (moesin)
- KSR1 (kinase suppressor of ras 1)
- MAP4K2 (mitogen-activated protein kinase kinase kinase kinase 2)
- MAP4K3 (mitogen-activated protein kinase kinase kinase kinase 3)
- MAP4K1 (mitogen-activated protein kinase kinase kinase kinase 1)
- PRR5L (proline rich 5 like)
- JUP (junction plakoglobin)
- CTNND1 (catenin delta 1)
- PUM2 (pumilio RNA binding family member 2)
- PUM1 (pumilio RNA binding family member 1)
- LIMK2 (LIM domain kinase 2)
- CGN (cingulin)
- CASR (calcium sensing receptor)
- TTF1 (transcription termination factor 1)
- BRAF (B-Raf proto-oncogene, serine/threonine kinase)
- HECTD1 (HECT domain E3 ubiquitin protein ligase 1)
